Gene-disease associations from all sources, text mining included, DisGeNET
Organism: Homo sapiens
Each line gives the genes, then the name.

ELN, ALDH18A1, FBLN5 -> Cutis Laxa, Autosomal Dominant
FBLN5, EFEMP2 -> Cutis Laxa, Autosomal Recessive, Type I
ATP6V0A2, ATP6V1A, ATP6V1E1 -> Cutis Laxa, Autosomal Recessive, Type IIA
PYCR1, ALDH18A1 -> Cutis Laxa, Autosomal Recessive, Type IIB
VPS13B -> Cutis Verticis Gyrata, Retinitis Pigmentosa, and Sensorineural Deafness
ELN, SELPLG, FBLN5 -> Cutis laxa, acquired type
FBLN5, EFEMP2, LTBP4 -> Cutis laxa, recessive
FBLN5, EFEMP2 -> Cutis laxa, recessive, type I
ARL6IP6, NOTCH1 -> Cutis marmorata telangiectatica congenita
COL11A1, HPGD, SLCO2A1, FGFR2 -> Cutis verticis gyrata
KCNMA1, DNAH11, PSAT1, KCNMA1-AS1 -> Cyanotic attack
SERPINA1, MIR155, MIR486-1 -> Cyanotic heart disease
ELANE -> Cyclic Hematopoesis
GHRL -> Cyclical Cushing's syndrome
CDKL5, GRIA2, HTR7, CLIP1, GREM1 -> Cyclin-dependent kinase-like 5 deficiency
FOS -> Cycloid psychosis
ANK3, CACNA1C, REM1, TEMPS -> Cyclothymic Disorder
ALB, PRSS1, CTRC -> Cyst of biliary tract
IL17A, CYTB, MIR19B1, RN7SL263P -> Cyst of hydatid of Morgagni
BPTF, PSMD12, PNPLA2 -> Cyst of pineal gland
APC -> Cyst of skin
PTEN, VHL -> Cystadenocarcinoma of kidney
HSPA1A, HSPA1B, HSPA2, SPP1, TP53 -> Cystadenocarcinoma, Papillary
CCR6, PAEP, CCL20, VIM, PPP1R2C -> Cystadenoma of pancreas
CTH -> Cystathionase Deficiency
CTH, PRDX1, MMACHC, LMBRD1 -> Cystathioninemia
CTH, DGUOK -> Cystathioninuria
CST3, ATXN2 -> Cystatin C measurement
PIP -> Cystic Breast Disease
CRB2 -> Cystic Kidney Disease with Ventriculomegaly
DICER1 -> Cystic Partially Differentiated Nephroblastoma
IL6 -> Cystic Periventricular Leukomalacia
AGPAT2, BSCL2 -> Cystic angiomatosis of bone
CD38, TP53 -> Cystic dermoid choristoma
CFTR, GH1 -> Cystic fibrosis in children
CFTR, MUC1, SLC26A9 -> Cystic fibrosis with meconium ileus
SLC26A2 -> Cystic lesions of the pinnae
FGF10, HTN1 -> Cystic lung lesion
MYH11 -> Cystic medial necrosis
MYH11, ACTA2 -> Cystic medial necrosis of aorta
